# regulation of Wnt signaling pathway

Organism: Gallus gallus
Source: Gene Ontology annotations
Aspect: biological process
Evidence codes: IBA biological aspect of ancestor; IEA electronic annotation; ISS sequence or structural similarity

Any process that modulates the frequency, rate or extent of the activity of the Wnt signal transduction pathway.

Genes annotated directly (6):
- GSKIP (GSK3B interacting protein): involved in, IBA; IEA
- MDFIC (MyoD family inhibitor domain containing): involved in, IBA; IEA
- ITGA3 (integrin subunit alpha 3): involved in, IEA
- SFRP2 (secreted frizzled related protein 2): involved in, IEA
- DCDC2 (doublecortin domain containing 2): involved in, IEA
- TMEM237 (transmembrane protein 237): involved in, IEA; ISS

Genes annotated directly: involved in, IBA (4):
ANKRD6, A0A8V1AA19, MDFIC2, STK11

Further genes annotated to more specific terms (184):
A0A8V0X2U4 A0A8V0XY91 A0A8V0YBI2 A0A8V0YYM3 ADGRA2 ADNP AES ALPK2 AMER1 AMER2 AMER3 AMFR APC APC2 APCDD1 APCDD1L ATP6AP2 ATP6V0C ATP6V1C2 AXIN1 AXIN2 BAMBI BICC1 BIRC8 BMP2
C12orf43 CAPRIN2 CAV1 CDC73 CDK14 COL1A1 CRBN CSNK1A1 CSNK1D CSNK1E CSNK1G1 CSNK1G2 CTNNB1 CTNNBIP1 CYLD DAAM2 DAB2 DAB2IP DACT1 DEPDC1B DISC1 DIXDC1 DKK2 DKK3 DKK4
DRAXIN EGF EGFR FAM53B FERMT1 FGF8 FRMD8 FRZB FZD6 FZD7 FZD9 GID8 GLI1 GLI3 GPC2 GPC3 GPC5 GRB10 GREM1 HDAC1 HHEX HIC1 HSP90B1 ILK ILKAP
INVS JADE1 KANK1 LATS1 LATS2 LGR4 LGR5 LGR6 LIMD1 LMBR1L LOC100857637 LOC100858505 LOC100858629 LRP4 LRRK1 LRRK2 LYPD6 LZTS2 MESDC2 NEK4 NFKB1 NKD1 NKX2-5 NLK NOG
NOTUM NPHP3 NPHP4 NXN OTU PARK2 PFDN5 PPM1B PPP2CA PPP2R3A PRICKLE1 PSEN1 PTK7 PTPRO PTPRU RACK1 RBMS3 RECK RNF14 RNF146 RNF213 RNF215 RNF43 RSPO1 RSPO2
RSPO3 RSPO4 SALL1 SBNO1 SCEL SFRP1 SFRP4 SFRP5 SHISA2 SIX3 SLC9A3R1 SMAD6 SMARCA4 SOST SOSTDC1 SOX10 SOX11 SOX17 SOX30 SOX9 STK4 SULF1 SULF2 TAX1BP3 TCF7L2
TERT TLE1 TLE3 TMEM131L TMEM132A TMEM198 TMEM9 TNKS TNKS2 TPBGL TRABD2A TRABD2B UBAC2 UBE2B UBR5 USP47 USP8 VGLL4 VPS35 WDR20 WDR48 WISP1 WLS WNK1 WNT11
WNT2B WNT3A WNT8A WWOX WWTR1 ZEB2 ZNF703 ZNRF3 ZRANB1

Identifier: GO:0030111
Synonyms: regulation of frizzled signaling pathway; regulation of frizzled signalling pathway; regulation of Wnt receptor signaling pathway; regulation of Wnt receptor signalling pathway; regulation of Wnt-activated signaling pathway
Parent terms: is a regulation of signal transduction
Regulates: regulates Wnt signaling pathway
Child terms with annotated genes: positive regulation of Wnt signaling pathway (83); negative regulation of Wnt signaling pathway (99); regulation of canonical Wnt signaling pathway (145); regulation of non-canonical Wnt signaling pathway (12)
